# Pim1/PIM1

Organism: Homo sapiens
Source: PTMsigDB
Category: kinase substrate sites curated by PhosphoSitePlus

Substrates and sites (35):
- SKP2 (S-phase kinase associated protein 2): T417; S64; S72
- IRS2 (insulin receptor substrate 2): S1149
- NDRG1 (N-myc downstream regulated 1): S330
- STAT5B (signal transducer and activator of transcription 5B): S731
- IRS1 (insulin receptor substrate 1): S1101
- CAPZB (capping actin protein of muscle Z-line subunit beta): S226; T186; S192
- CDKN1B (cyclin dependent kinase inhibitor 1B): T157; T198
- EPAS1 (endothelial PAS domain protein 1): S435
- NOS3 (nitric oxide synthase 3): S633
- RUNX3 (RUNX family transcription factor 3): T155; S149; T151; T153
- MYC (MYC proto-oncogene, bHLH transcription factor): S293
- PSMD2 (proteasome 26S subunit ubiquitin receptor, non-ATPase 2): S361
- P68431: S10
- CBX8 (chromobox 8): S196
- MDM2 (MDM2 proto-oncogene): S186; S166
- MARK3 (microtubule affinity regulating kinase 3): T95; T90; S96
- NKX3-1 (NK3 homeobox 1): S186; S195; S196; S185; T89
- HBP1 (HMG-box transcription factor 1): S372; S380
- DEPDC5 (DEP domain containing 5, GATOR1 subcomplex subunit): S1530
- MAP3K5 (mitogen-activated protein kinase kinase kinase 5): S83
- CDKN1A (cyclin dependent kinase inhibitor 1A): S146; T145
- RELA (RELA proto-oncogene, NF-kB subunit): S276
- FOXO3 (forkhead box O3): T32; S253
- UHRF1 (ubiquitin like with PHD and ring finger domains 1): S311
- YWHAZ (tyrosine 3-monooxygenase/tryptophan 5-monooxygenase activation protein zeta): S64
- NFATC1 (nuclear factor of activated T cells 1): S245; S269; T154; S151; S153; T339; S335; S256; S257; T338; S278
- DNM1L (dynamin 1L): S637
- BAD (BCL2 associated agonist of cell death): S75
- AR (androgen receptor): T851; S215; S220
- HIF1A (hypoxia inducible factor 1 subunit alpha): T455
- CXCR4 (C-X-C motif chemokine receptor 4): S339
- POU5F1 (POU class 5 homeobox 1): S288; S289
- FOXP3 (forkhead box P3): S422
- CAPZA1 (capping actin protein of muscle Z-line subunit alpha 1): S126; S106
- ABCG2 (ATP binding cassette subfamily G member 2 (JR blood group)): T362
